Organism: Homo sapiens
Source: GTRD 20.06 (part 2 of 3)
Method: at least one ChIP-seq meta-cluster of the factor in the promoter, -1000 to +100 bp from the transcription start site

Bound genes, continued:
ENSG00000263212, ENSG00000263307, ENSG00000263620, ENSG00000263809, ENSG00000263884, ENSG00000263934, ENSG00000264070, ENSG00000264187, ENSG00000264538, ENSG00000264668, ENSG00000264772, ENSG00000264920, ENSG00000265028, ENSG00000265313, ENSG00000265818, ENSG00000265888, ENSG00000266673, ENSG00000266950, ENSG00000267059, ENSG00000267110, ENSG00000267140, ENSG00000267179, ENSG00000267228, ENSG00000267265, ENSG00000267268,
ENSG00000267314, ENSG00000267319, ENSG00000267334, ENSG00000267360, ENSG00000267395, ENSG00000267416, ENSG00000267422, ENSG00000267475, ENSG00000267477, ENSG00000267598, ENSG00000267740, ENSG00000267751, ENSG00000267852, ENSG00000267858, ENSG00000267990, ENSG00000268061, ENSG00000268230, ENSG00000268364, ENSG00000268643, ENSG00000268744, ENSG00000268750, ENSG00000268790, ENSG00000268858, ENSG00000268870, ENSG00000268991,
ENSG00000269038, ENSG00000269110, ENSG00000269303, ENSG00000269307, ENSG00000269514, ENSG00000269580, ENSG00000269646, ENSG00000269921, ENSG00000269961, ENSG00000270149, ENSG00000270177, ENSG00000270332, ENSG00000270344, ENSG00000270419, ENSG00000270604, ENSG00000270607, ENSG00000270673, ENSG00000270729, ENSG00000270761, ENSG00000270876, ENSG00000271002, ENSG00000271040, ENSG00000271200, ENSG00000271335, ENSG00000271361,
ENSG00000271380, ENSG00000271414, ENSG00000271538, ENSG00000271784, ENSG00000271853, ENSG00000271888, ENSG00000271991, ENSG00000272081, ENSG00000272086, ENSG00000272145, ENSG00000272146, ENSG00000272162, ENSG00000272172, ENSG00000272205, ENSG00000272259, ENSG00000272277, ENSG00000272410, ENSG00000272523, ENSG00000272524, ENSG00000272525, ENSG00000272556, ENSG00000272562, ENSG00000272657, ENSG00000272662, ENSG00000272663,
ENSG00000272677, ENSG00000272679, ENSG00000272693, ENSG00000272721, ENSG00000272741, ENSG00000272752, ENSG00000272762, ENSG00000272772, ENSG00000272822, ENSG00000272853, ENSG00000272869, ENSG00000272888, ENSG00000272896, ENSG00000272916, ENSG00000272969, ENSG00000273004, ENSG00000273084, ENSG00000273106, ENSG00000273154, ENSG00000273155, ENSG00000273217, ENSG00000273257, ENSG00000273269, ENSG00000273340, ENSG00000273345,
ENSG00000273432, ENSG00000273537, ENSG00000273596, ENSG00000273654, ENSG00000273734, ENSG00000274322, ENSG00000274430, ENSG00000274647, ENSG00000274760, ENSG00000274823, ENSG00000274874, ENSG00000274922, ENSG00000275198, ENSG00000275294, ENSG00000275359, ENSG00000275515, ENSG00000275645, ENSG00000275674, ENSG00000276302, ENSG00000276784, ENSG00000276805, ENSG00000276991, ENSG00000277072, ENSG00000277108, ENSG00000277112,
ENSG00000277444, ENSG00000277602, ENSG00000277782, ENSG00000277922, ENSG00000278013, ENSG00000278050, ENSG00000278144, ENSG00000278991, ENSG00000279048, ENSG00000279069, ENSG00000279086, ENSG00000279114, ENSG00000279132, ENSG00000279140, ENSG00000279212, ENSG00000279257, ENSG00000279259, ENSG00000279368, ENSG00000279407, ENSG00000279446, ENSG00000279491, ENSG00000279565, ENSG00000279576, ENSG00000279579, ENSG00000279584,
ENSG00000279602, ENSG00000279605, ENSG00000279613, ENSG00000279691, ENSG00000279713, ENSG00000279799, ENSG00000279809, ENSG00000279879, ENSG00000279901, ENSG00000280129, ENSG00000280161, ENSG00000280186, ENSG00000280194, ENSG00000280247, ENSG00000280303, ENSG00000280326, ENSG00000280331, ENSG00000280347, ENSG00000280367, ENSG00000280440, ENSG00000280571, ENSG00000280607, ENSG00000280671, ENSG00000280893, ENSG00000280987,
ENSG00000281010, ENSG00000281311, ENSG00000281501, ENSG00000281938, ENSG00000282024, ENSG00000282206, ENSG00000282278, ENSG00000282381, ENSG00000282682, ENSG00000282827, ENSG00000282840, ENSG00000282988, ENSG00000282995, ENSG00000283023, ENSG00000283147, ENSG00000283189, ENSG00000283208, ENSG00000283321, ENSG00000283352, ENSG00000283411, ENSG00000283515, ENSG00000283549, ENSG00000283563, ENSG00000283577, ENSG00000283580,
ENSG00000283590, ENSG00000283635, ENTPD1-AS1, ENTPD3-AS1, ENTPD6, ENTR1, ENTREP3, ENY2, EOLA1, EOLA1-DT, EOLA2, EOLA2-DT, EP300, EP400P1, EPAS1, EPB41, EPB41L2, EPB41L4B, EPB41L5, EPB42, EPC1, EPC1-AS1, EPC2, EPCAM, EPCIP-AS1,
EPHA4, EPHA7, EPHB3, EPHX1, EPM2A, EPM2A-DT, EPN1, EPOR, EPPK1, EPRS1, EPS15, EPS15L1, EPS8, EPS8L1, EPSTI1, ERAL1, ERAP1, ERBIN, ERC1, ERCC1, ERCC2, ERCC3, ERCC4, ERCC6, ERCC6L,
ERCC6L2, ERCC6L2-AS1, ERF, ERGIC2, ERGIC3, ERH, ERI2, ERI3, ERICH1, ERLEC1, ERLIN1, ERMAP, ERMARD, ERMP1, ERN1, ERO1B, ERP29, ERP44, ERRFI1, ERV3-1, ERVE-5, ERVK3-1, ESCO1, ESCO2, ESPN,
ESR2, ESRP2, ESS2, ESYT1, ESYT2, ETAA1, ETF1, ETFA, ETFB, ETFRF1, ETNK1, ETNK1-DT, ETS2, ETV1, ETV2, ETV5, ETV6, EVA1C, EVL, EXOC1, EXOC2, EXOC3, EXOC4, EXOC5, EXOC8,
EXOG, EXOSC10, EXOSC2, EXOSC3, EXOSC4, EXOSC5, EXOSC6, EXOSC8, EXOSC9, EXPH5, EXT1, EXT2, EXTL2, EYA3, EZH2, EZR, EZR-AS1, F2R, F8, FAABTP, FAAP100, FAAP20, FAAP24, FABP5P3, FADD,
FADS2, FAF1, FAF2, FAHD1, FAHD2A, FALEC, FAM107B, FAM110A, FAM111B, FAM114A2, FAM117A, FAM120A, FAM120AOS, FAM120B, FAM120C, FAM124B, FAM131B-AS2, FAM133B, FAM135A, FAM138E, FAM13A, FAM13B, FAM149B1, FAM161B, FAM162B,
FAM168A, FAM168B, FAM174B, FAM178B, FAM184A, FAM193A, FAM199X, FAM204A, FAM217B, FAM219A, FAM219B, FAM21EP, FAM222A, FAM222B, FAM227B, FAM228B, FAM229B, FAM234A, FAM234B, FAM241A, FAM32A, FAM3A, FAM3C, FAM43A, FAM47E,
FAM76A, FAM81A, FAM86B1, FAM86EP, FAM86JP, FAM86KP, FAM91A1, FAN1, FANCA, FANCB, FANCD2, FANCE, FANCI, FANCL, FANK1, FAR1, FARP2, FARS2, FARSA, FASN, FASTK, FASTKD1, FASTKD2, FASTKD3, FASTKD4,
FASTKD5, FAU, FAUP4, FAXDC2, FBF1, FBH1, FBRS, FBXL12, FBXL13, FBXL17, FBXL18, FBXL3, FBXL4, FBXL5, FBXL6, FBXO21, FBXO22, FBXO24, FBXO28, FBXO3, FBXO30, FBXO31, FBXO33, FBXO34, FBXO34-AS1,
FBXO42, FBXO45, FBXO5, FBXO6, FBXW11, FBXW2, FBXW7, FBXW8, FBXW9, FCER2, FCF1, FCGR2A, FCHO1, FCHO2, FCRLA, FCRLB, FDFT1, FDX1, FDX2, FDXR, FEM1A, FEM1B, FEN1, FER, FER1L4,
FERMT3, FEZ2, FGD2, FGD6, FGFR1OP2, FH, FHL1P1, FHL2, FHL3, FHOD1, FIBP, FICD, FIGNL1, FIP1L1, FIRRM, FIS1, FKBP14, FKBP1A, FKBP2, FKBP4, FKBP5, FKBP8, FKBP9, FKTN, FKTN-AS1,
FLAD1, FLCN, FLJ13224, FLJ30679, FLJ46284, FLNA, FLNB, FLNC, FLVCR1, FLVCR1-DT, FLYWCH2, FMC1-LUC7L2, FMO5, FN1, FN3KRP, FNBP1L, FNBP4, FNDC3A, FNDC3B, FNIP1, FNIP2, FNTA, FNTB, FO704657.1, FOCAD-AS1,
FOS, FOSL1, FOSL2, FOXA1, FOXA3, FOXC1, FOXD1, FOXJ2, FOXJ3, FOXK1, FOXL2, FOXL2NB, FOXN2, FOXO3, FOXRED1, FOXRED2, FPGT, FPGT-TNNI3K, FRA10AC1, FRG1, FRG1-DT, FRG1BP, FRG1CP, FRG1HP, FRG1JP,
FRMD8, FRRS1, FRS2, FRY, FRYL, FSAF1, FSCN1, FSD1, FSIP1, FSTL3, FTH1, FTL, FTSJ3, FTX, FUBP1, FUNDC2, FUS, FUT8, FXR1, FXYD3, FYRD1, FYTTD1, FZD4, FZD4-DT, FZD5,
FZD8, FZR1, G0S2, G2E3, G3BP1, G3BP2, G6PC3, GABBR1, GABPB1, GABPB2, GABRE, GAD1, GADD45A, GADD45B, GADD45GIP1, GAK, GALE, GALK2, GALNT10, GALNT11, GALNT2, GALNT4, GALNTL5, GALT, GAN,
GANAB, GANC, GAPDH, GAPVD1, GAREM2, GARIN5A, GARRE1, GARS1, GART, GAS2, GAS5, GATA2, GATAD1, GATAD2A, GATAD2B, GATB, GATC, GATM, GBA1, GBF1, GCAT, GCC1, GCC2-AS1, GCFC2, GCH1,
GCHFR, GCK, GCLC, GCN1, GCSAML, GDA, GDAP1, GDE1, GDF15, GDF2, GDF9, GDI2, GDPD1, GDPGP1, GEMIN2, GEMIN4, GEMIN5, GEMIN6, GEMIN7, GEN1, GET1, GET3, GET4, GFER, GFI1B,
GFM1, GFOD1, GFOD2, GFOD3P, GFPT1, GFUS, GGA1, GGA2, GGCT, GGCX, GGH, GGNBP2, GGPS1, GID8, GIGYF2, GIHCG, GIN1, GINS1, GINS2, GINS3, GIPC2, GIT2, GK5, GLB1, GLB1L,
GLCCI1, GLCE, GLE1, GLG1, GLI1, GLI4, GLIPR1, GLMN, GLO1, GLOD4, GLRX2, GLRX3, GLRX5, GLS, GLT8D2, GLTC1, GLUD1P2, GLUD1P3, GLUL, GLYCTK, GLYR1, GMCL1, GMEB1, GMEB2, GMFB,
GMPPB, GNA12, GNA13, GNA15-DT, GNAI2, GNAI3, GNAS, GNB1, GNB1-DT, GNB1L, GNB3, GNB4, GNL2, GNL3L, GNPAT, GNPDA2, GNPNAT1, GNPTAB, GNPTG, GNRHR2, GNS, GOLGA1, GOLGA2, GOLGA7, GOLGB1,
GOLM2, GOLPH3, GOLT1B, GON4L, GON7, GOPC, GORAB, GORAB-AS1, GORASP1, GORASP2, GOSR2, GOT2, GP6, GPAA1, GPALPP1, GPAM, GPAT4, GPATCH2, GPATCH2L, GPATCH3, GPATCH4, GPATCH8, GPBP1L1, GPCPD1, GPD2,
GPER1, GPHRA, GPHRB, GPI, GPKOW, GPN1, GPN2, GPN3, GPNMB, GPR107, GPR137C, GPR146, GPR155, GPR160, GPR176, GPR176-DT, GPR180, GPR183, GPR19, GPR199P, GPR65, GPRC5A, GPRC5D-AS1, GPS2, GPSM3,
GPX4, GRAMD1A, GRAMD1C, GRAMD2A, GRAP2, GRB2, GREB1, GRHL1, GRHL2, GRHL2-DT, GRHPR, GRIK1-AS3, GRINA, GRIPAP1, GRK5, GRPEL2, GRSF1, GSDMD, GSE1, GSK3A, GSK3B, GSK3B-DT, GSKIP, GSN, GSPT1,
GSS, GSTCD, GSTK1, GSTO1, GSTO2, GSTP1, GTF2A1, GTF2A1-AS1, GTF2A2, GTF2B, GTF2H1, GTF2H2C, GTF2H3, GTF2H5, GTF2I, GTF2IP12, GTF2IRD1P1, GTF2IRD2B, GTF3A, GTF3C1, GTF3C3, GTF3C4, GTF3C5, GTPBP1, GTPBP2,
GTPBP3, GTPBP4, GTPBP6, GTPBP8, GUCD1, GUF1, GUK1, GUSB, GUSBP1, GVQW3, GXYLT1, GYPA, GYPB, GYPE, GYS1, GZF1, H1-10, H1-2, H1-3, H1-4, H1-5, H2AC10P, H2AC11, H2AC12, H2AC13,
H2AC14, H2AC15, H2AC16, H2AC17, H2AC20, H2AC25, H2AC4, H2AC6, H2AC7, H2AC8, H2AJ, H2AX, H2AZ1, H2AZ2, H2AZ2-DT, H2BC10, H2BC11, H2BC12, H2BC13, H2BC14, H2BC15, H2BC16P, H2BC17, H2BC18, H2BC21,
H2BC26, H2BC4, H2BC5, H2BC6, H2BC7, H2BC8, H2BC9, H3-3A, H3-3B, H3C1, H3C10, H3C11, H3C12, H3C13, H3C4, H3C6, H3C7, H3C9P, H4C1, H4C11, H4C12, H4C13, H4C16, H4C2, H4C3,
H4C4, H4C5, H4C6, H4C8, H6PD, HACD3, HACL1, HAGH, HAGHL, HAPSTR1, HARBI1, HARS1, HARS2, HASPIN, HAUS1, HAUS2, HAUS3, HAUS4, HAUS5, HAUS5-DT, HAVCR2, HAX1, HBE1, HBG2, HBQ1,
HBS1L, HCFC1, HCFC1R1, HCFC2, HCG18, HCG20, HCG27, HCLS1, HCP5, HDAC11, HDAC11-AS1, HDAC2, HDAC3, HDAC4, HDAC4-AS1, HDAC6, HDAC7, HDAC8, HDDC2, HDDC3, HDHD2, HDHD3, HDIP1, HEATR1, HEATR5A,
HEATR5A-DT, HEBP2, HECTD1, HECTD2, HECTD4, HEIH, HELB, HELLS, HELQ, HELZ2, HEMGN, HEPACAM2, HEPH, HERC1, HERC3, HERPUD1, HERPUD2, HERPUD2-AS1, HES1, HES2, HES6, HEXA, HEXA-AS1, HEXB, HEXD,
HEXIM1, HEXIM2, HFM1, HGD, HGH1, HHIP, HIBCH, HID1, HIF1A, HIF1A-AS3, HIF1AN, HIGD1A, HIGD2B, HIKESHI, HINT1, HINT2, HIP1, HIRA, HIST1H3B, HIST1H3C, HIVEP1, HIVEP3, HJURP, HK1, HLA-A,
HLA-DMA, HLA-DMB, HLA-DPA1, HLA-DPB1, HLA-DQA1, HLA-DQB1, HLA-DRB1, HLA-DRB5, HLA-E, HLA-F-AS1, HLCS, HLCS-AS1, HLTF, HLTF-AS1, HM13, HMBS, HMG20A, HMG20B, HMGA1, HMGB1, HMGB1P5, HMGB2, HMGCL, HMGCS1, HMGN1,
HMGN1P32, HMGN2, HMGN3, HMGXB3, HMGXB4, HMMR, HMOX2, HMX3, HNRNPA0, HNRNPA1, HNRNPA2B1, HNRNPA3, HNRNPAB, HNRNPC, HNRNPD, HNRNPDL, HNRNPF, HNRNPH1, HNRNPH3, HNRNPK, HNRNPL, HNRNPLL, HNRNPM, HNRNPR, HNRNPU,
HNRNPUL1, HOMER1, HOMER2, HOMEZ, HOOK2, HOOK3, HOXB-AS1, HOXB2, HOXB7, HOXC-AS1, HPCAL1, HPDL, HPF1, HPRT1, HPS1, HPS3, HPS4, HPS5, HPS6, HRAS, HROB, HS2ST1, HS3ST3B1, HSCB, HSD11B1-AS1,
HSD17B1-AS1, HSD17B11, HSD17B6, HSD17B7P2, HSD17B8, HSD3B7, HSDL1, HSDL2, HSF1, HSF2BP, HSP90AA1, HSP90AB1, HSP90B1, HSPA13, HSPA14, HSPA1A, HSPA1B, HSPA1L, HSPA2, HSPA2-AS1, HSPA4, HSPA4L, HSPA5, HSPA5-DT, HSPA6,
HSPA8, HSPA9, HSPB1, HSPB6, HSPBP1, HSPD1, HSPE1, HSPE1-MOB4, HSPH1, HTD2, HTRA2, HTT, HTT-AS, HUS1, HUWE1, HYCC1, HYCC2, HYLS1, HYMAI, HYOU1, HYPK, IBA57, IBA57-DT, IBTK, ICA1,
ICAM1, ICAM2, ICAM5, ICE2, ID1, ID2, ID2-AS1, ID3, IDH1, IDH1-AS1, IDH2, IDH3A, IDH3B, IDI1, IDNK, IDS, IER2, IER3, IER3IP1, IER5, IER5L, IFI16, IFI27L1, IFI6, IFITM10,
IFITM2, IFNAR1, IFRD1, IFT122, IFT140, IFT22, IFT25, IFT38, IFT46, IFT56, IFT80, IGDCC4, IGF1, IGF2BP2, IGF2R, IGFBP4, IGHMBP2, IGLV2-14, IGLV6-57, IGLVI-70, IK, IKBIP, IKZF2, IKZF4, IL17D,
IL17RA, IL18RAP, IL1R1, IL23A, IL23R, IL4I1, IL5, IL5RA, IL6ST, IL6ST-DT, ILF2, ILF3, ILF3-DT, ILK, ILRUN, IMMP1L, IMMP2L, IMMT, IMP3, IMP4, IMPA1, IMPACT, IMPDH1, IMPDH2, INAFM1,
INCENP, ING1, ING5, INKA1, INO80B, INO80B-WBP1, INO80C, INO80D, INPP5A, INPP5B, INPP5F, INPP5K, INPPL1, INSIG1, INSIG1-DT, INTS1, INTS10, INTS11, INTS12, INTS13, INTS14, INTS15, INTS2, INTS3, INTS4,
INTS5, INTS6, INTS6-AS1, INTS6L, INTS6L-AS1, INTS7, INTS8, INTU, INVS, IP6K1, IP6K2, IPMK, IPO11, IPO4, IPO5, IPO7, IPO9, IPO9-AS1, IPPK, IQANK1, IQCB1, IQCC, IQCH, IQCH-AS1, IQGAP1,
IQGAP2, IQGAP2-AS1, IQSEC1, IQUB, IRAG1-AS1, IRAK4, IREB2, IRF1, IRF2, IRF2-DT, IRF2BP1, IRF2BP2, IRF2BPL, IRF3, IRF4, IRF7, IRF9, IRS2, IRX2, IRX5, ISCA1, ISCA2, ISCU, ISG15, ISG20,
ISLR2, ISOC1, IST1, ISY1, ISY1-RAB43, ITCH, ITFG1, ITFG2, ITFG2-AS1, ITGA2B, ITGAE, ITGAV, ITGB1, ITGB1-DT, ITGB1BP1, ITGB3BP, ITGB5, ITK, ITM2A, ITPA, ITPKA, ITSN2, IVNS1ABP, IWS1, JADE1,
JAG1, JAGN1, JAK1, JAK2, JARID2, JKAMP, JMJD1C, JMJD4, JMJD6, JMJD7, JMJD7-PLA2G4B, JMJD8, JMY, JOSD1, JOSD2, JPT1, JPX, JRK, JSRP1, JTB, JTB-DT, JUN, JUNB, JUND, JUP,
KANK1, KANSL1, KANSL1-AS1, KANSL2, KANSL3, KARS1, KAT14, KAT5, KAT6B, KAT7, KAT8, KATNA1, KATNB1, KATNBL1, KATNIP, KAZALD1, KAZALD1-DT, KAZN, KBTBD2, KBTBD3, KBTBD4, KBTBD6, KBTBD6-DT, KBTBD7, KCMF1,
KCNC3, KCNH6, KCNIP2-AS1, KCNK1, KCNK5, KCNQ1OT1, KCNRG, KCTD11, KCTD13, KCTD15, KCTD18, KCTD2, KCTD20, KCTD21-AS1, KCTD3, KCTD5, KCTD7, KDELR2, KDELR3, KDM1A, KDM1B, KDM2A, KDM3A, KDM3B, KDM4A,
KDM4B, KDM4C, KDM4D, KDM5A, KDM5B, KDM7A, KDM7A-DT, KDSR, KDSR-DT, KEAP1, KEL, KGD4, KHDC1, KHDC4, KHDRBS1, KHK, KHNYN, KHSRP, KIAA0513, KIAA0753, KIAA0825, KIAA1143, KIAA1191, KIAA1586, KIAA1958,
KIAA2013, KICS2, KIDINS220, KIF11, KIF13B, KIF14, KIF15, KIF16B, KIF18A, KIF18B, KIF1B, KIF20A, KIF20B, KIF21A, KIF22, KIF23, KIF23-AS1, KIF27, KIF2C, KIF5B, KIFC1, KIN, KITLG, KIZ, KLC1,
KLC2, KLC4, KLF1, KLF16, KLF3, KLF4, KLF6, KLF7, KLHDC1, KLHDC2, KLHDC4, KLHDC8A, KLHDC8B, KLHL11, KLHL12, KLHL20, KLHL21, KLHL22, KLHL24, KLHL26, KLHL27, KLHL32, KLHL36, KLHL7, KLHL8,
KLLN, KLRG1, KLRK1-AS1, KMT2A, KMT2C, KMT2D, KMT2E, KMT5A, KMT5B, KMT5C, KNSTRN, KNTC1, KPNA1, KPNA2, KPNA3, KPNA5, KPNA6, KPNB1, KPNB1-DT, KPTN, KRABD2, KRABD3, KRABD4, KRABD5, KRAS,
KRCC1, KRI1, KRIT1, KRR1, KRT10, KRT10-AS1, KRT18, KRT19, KRT77, KRT8, KRT80, KRTCAP3, KSR1, KXD1, KYAT1, L2HGDH, L3HYPDH, L3MBTL1, LACTB, LACTB2, LACTB2-AS1, LAMA5, LAMP2, LAMTOR1, LAMTOR3,
LAMTOR4, LAMTOR5, LAMTOR5-AS1, LANCL1, LAP3, LAPTM4A, LARP1, LARP1B, LARP4, LARP4B, LARP4B-DT, LASP1, LATS1, LBH, LBHD1, LBR, LCA5L, LCDR, LCMT2, LCOR, LCORL, LCP1, LDB1, LDHA, LDHB,
LDLR, LDLRAP1, LDOC1, LEMD2, LEMD3, LENG1, LENG8, LENG8-AS1, LENG9, LEO1, LEPR, LEPROT, LETM1, LETMD1, LFNG, LGALS3, LGMN, LGR4, LHPP, LIAS, LIFR, LIG3, LIG4, LIMA1, LIMCH1,
LIMK2, LIMS1, LIN54, LIN7C, LIN9, LINC00052, LINC00240, LINC00383, LINC00467, LINC00471, LINC00641, LINC00652, LINC00656, LINC00667, LINC00668, LINC00680, LINC00690, LINC00886, LINC00910, LINC00958, LINC01003, LINC01011, LINC01029, LINC01089, LINC01115,
LINC01126, LINC01128, LINC01143, LINC01144, LINC01169, LINC01194, LINC01234, LINC01270, LINC01275, LINC01287, LINC01293, LINC01332, LINC01399, LINC01409, LINC01431, LINC01433, LINC01446, LINC01448, LINC01465, LINC01524, LINC01547, LINC01558, LINC01569, LINC01635, LINC01703,
LINC01929, LINC01962, LINC01970, LINC02125, LINC02166, LINC02175, LINC02202, LINC02281, LINC02321, LINC02432, LINC02446, LINC02476, LINC02482, LINC02518, LINC02609, LINC02610, LINC02614, LINC02693, LINC02722, LINC02772, LINC02860, LINC02863, LINC02901, LINC02909, LINC02980,
LINC03009, LINC03011, LINC03014, LINC03023, LINC03052, LINC03065, LIPT1, LIPT2, LITATS1, LLGL2, LLPH, LLPH-DT, LMAN2, LMBR1, LMBR1L, LMBRD1, LMF1, LMF2, LMNA, LMNB1, LMNB1-DT, LMNTD2, LMTK2, LNC-LBCS, LNCMB1,
LNCOC1, LNP1, LNPEP, LNPK, LOC100289230, LOC100419928, LOC100505942, LOC100507053, LOC100507250, LOC100652758, LOC100996437, LOC100996660, LOC101926907, LOC101927413, LOC101927572, LOC101927609, LOC101927687, LOC101927702, LOC101927993, LOC101928053, LOC101929270, LOC101929408, LOC101929566, LOC102723324, LOC105274304,
LOC105369167, LOC105369885, LOC105370921, LOC105371062, LOC105371773, LOC105372295, LOC105372321, LOC105372430, LOC105372705, LOC105372710, LOC105372738, LOC105373418, LOC105373888, LOC105374655, LOC105375523, LOC105376944, LOC105379109, LOC105379327, LOC107984643, LOC107984948, LOC107986951, LOC122526780, LOC124900179, LOC124900192, LOC124900193,
LOC124900228, LOC124900275, LOC124900305, LOC124900339, LOC124900430, LOC124901355, LOC124901405, LOC124902108, LOC124902280, LOC124902453, LOC124902629, LOC124902769, LOC124903629, LOC124903852, LOC124904039, LOC124904154, LOC124904478, LOC124904535, LOC124904613, LOC124904631, LOC124904695, LOC124904890, LOC124904917, LOC124906346, LOC124906348,
LOC124906712, LOC127814295, LOH12CR2, LONP1, LONP2, LONRF1, LPCAT2, LPGAT1, LPGAT1-AS1, LPIN1, LPIN2, LPXN, LRATD2, LRBA, LRCH3, LRCH4, LRFN4, LRIF1, LRIG1, LRP10, LRP11, LRP3, LRP4-AS1, LRP6, LRPAP1,
LRPPRC, LRRC1, LRRC14, LRRC20, LRRC23, LRRC28, LRRC37A3, LRRC37A5P, LRRC37A6P, LRRC40, LRRC41, LRRC42, LRRC45, LRRC46, LRRC51, LRRC57, LRRC58, LRRC59, LRRFIP2, LRRIQ3, LRSAM1, LRWD1, LSG1, LSM1, LSM10,
LSM11, LSM12, LSM14A, LSM2, LSM4, LSM5, LSM6, LSM7, LSM8, LSR, LSS, LTA4H, LTAP1, LTBP4, LTBR, LTO1, LTV1, LUC7L, LUC7L2, LUC7L3, LUCAT1, LURAP1L, LUZP1, LY6S-AS1, LY86,
LY86-AS1, LYAR, LYL1, LYPD3, LYPD6, LYPLA1, LYPLA2, LYPLAL1, LYPLAL1-DT, LYRM2, LYRM4, LYSMD1, LYST, LZIC, LZTR1, LZTS2, M6PR, MACIR, MACO1, MACROH2A1, MAD1L1, MAD2L1BP, MAD2L2, MADCAM1, MAEA,
MAF1, MAFB, MAFK, MAGEA1, MAGEC1, MAGEC2, MAGEF1, MAGOH, MAGOH-DT, MAGT1, MAIP1, MAK16, MALAT1, MALSU1, MAML1, MAML2, MAML3, MAN1A1, MAN1A2, MAN1B1, MAN1B1-DT, MAN2A1, MAN2A2, MAN2B2, MAN2C1,
MANBA, MANBAL, MANF, MAP1LC3B, MAP1S, MAP2K1, MAP2K3, MAP2K4, MAP2K5, MAP2K5-DT, MAP2K7, MAP3K1, MAP3K12, MAP3K13, MAP3K14, MAP3K20, MAP3K3, MAP3K4, MAP3K7, MAP4, MAP4K1, MAP4K2, MAP4K3, MAP4K3-DT, MAP4K5,
MAP7D1, MAPDA, MAPK1, MAPK14, MAPK1IP1L, MAPK6, MAPK6-DT, MAPK7, MAPK8, MAPK8IP3, MAPKAP1, MAPKAPK3, MAPKAPK5, MAPKAPK5-AS1, MAPKBP1, MAPRE2, MAPRE3, MAPT, MARCHF10, MARCHF10-DT, MARCHF2, MARCHF3, MARCHF5, MARCHF6, MARCHF6-DT,
MARCHF7, MARCHF8, MARF1, MARK2, MARK3, MARK4, MARS2, MASCRNA, MAST4, MASTL, MAT2A, MAT2B, MATN1-AS1, MATR3, MAU2, MAVS, MAZ, MBD1, MBD3, MBD3L1, MBD4, MBD6, MBIP, MBLAC2, MBNL1,
MBNL2, MBOAT2, MBTD1, MBTPS1, MBTPS2, MCAM, MCAT, MCCC2, MCEE, MCF2L2, MCIDAS, MCL1, MCM3, MCM3AP, MCM3AP-AS1, MCM4, MCM6, MCM7, MCM8-AS1, MCM9, MCOLN1, MCPH1, MCPH1-DT, MCRIP1, MCRIP2,
MCRS1, MCTP1, MCTS1, MCTS2, MCU, MCUB, MDC1, MDH1B, MDH2, MDM2, MDM4, MDN1, MDP1, MEAF6, MECOM, MED1, MED10, MED12, MED13, MED13L, MED14, MED15, MED16, MED17, MED18,
MED21, MED22, MED23, MED24, MED26, MED28, MED28-DT, MED29, MED30, MED31, MED4, MED6, MED7, MED8, MED9, MEF2A, MEF2C-AS1, MEGF6, MEGF9, MEIOB, MEIS1, MEIS2, MELK, MEMO1, MEPCE,
MESD, METAP1, METAP2, Metazoa_SRP, METRNL, METTL1, METTL14, METTL14-DT, METTL15, METTL16, METTL18, METTL22, METTL23, METTL25, METTL26, METTL2A, METTL2B, METTL3, METTL5, METTL6, METTL9, MEX3B, MEX3C, MFAP1, MFAP3,
MFF, MFF-DT, MFGE8, MFN1, MFN2, MFSD1, MFSD11, MFSD12, MFSD8, MGAT1, MGAT2, MGAT4A, MGAT5, MGME1, MGMT, MGST1, MHENCR, MIA3, MIB1, MIB2, MICA, MICAL2, MICAL3, MICALL2, MICU1,
MICU2, MID1IP1, MIDEAS, MIDEAS-AS1, MIDN, MIEN1, MIER2, MIF, MIIP, MIMS1, MINCR, MINDY3, MINPP1, MIR1205, MIR1284, MIR1302-3, MIR130AHG, MIR141, MIR142HG, MIR146B, MIR1538, MIR17HG, MIR181A2HG, MIR191, MIR193BHG,
MIR200C, MIR200CHG, MIR2113HG, MIR223HG, MIR22HG, MIR3124, MIR3142HG, MIR3143, MIR3153, MIR3178, MIR3188, MIR3189, MIR3190, MIR3199-2, MIR320A, MIR3613, MIR3678, MIR3681HG, MIR3912, MIR3913-1, MIR3928, MIR3936HG, MIR4252, MIR4441, MIR4449,
MIR4453HG, MIR4466, MIR4470, MIR4479, MIR4482, MIR4512, MIR4515, MIR4519, MIR4522, MIR4530, MIR4638, MIR4690, MIR4706, MIR4727, MIR4729, MIR4754, MIR4757, MIR4766, MIR5087, MIR5091, MIR5188, MIR5588, MIR5695, MIR5696, MIR6080,
MIR6781, MIR6832, MIR6882, MIR7-3, MIR7-3HG, MIR7155, MIR760, MIR762, MIR762HG, MIR7845, MIR7849, MIRLET7I, MIRLET7IHG, MIS12, MIS18A, MIS18BP1, MISFA, MISO1, MITD1, MITF, MKKS, MKLN1, MKLN1-AS, MKNK1, MKNK2,
MKRN1, MKRN2, MKRN3, MKS1, MLF1, MLF1-DT, MLH3, MLLT10, MLPH, MLST8, MLXIP, MLXIPL, MLYCD, MMAB, MMADHC, MMP11, MMP15, MMP17, MMP24OS, MMS19, MMS22L, MNAT1, MND1, MNMIP1, MNS1,
MNX1, MOB1A, MOB1B, MOB4, MOCS2, MOCS2-DT, MOCS3, MON2, MORF4L2, MORN1, MORN2, MORN5, MOSPD1, MOSPD2, MOSPD3, MPC1, MPC2, MPDU1, MPHOSPH10, MPHOSPH8, MPI, MPLKIP, MPND, MPPE1, MPV17,
MR1, MRFAP1, MRFAP1L1, MRFAP1L2, MRGBP, MRI1, MRM2, MRM3, MRNIP, MRNIP-DT, MROH1, MRPL1, MRPL10, MRPL11, MRPL12, MRPL13, MRPL14, MRPL15, MRPL16, MRPL18, MRPL19, MRPL2, MRPL20, MRPL20-AS1, MRPL21,
MRPL22, MRPL24, MRPL27, MRPL28, MRPL3, MRPL30, MRPL32, MRPL33, MRPL35, MRPL36, MRPL37, MRPL38, MRPL39, MRPL4, MRPL40, MRPL42, MRPL43, MRPL44, MRPL46, MRPL47, MRPL48, MRPL49, MRPL51, MRPL53, MRPL54,
MRPL55, MRPL57, MRPL58, MRPL9, MRPS10, MRPS11, MRPS15, MRPS17, MRPS18A, MRPS18B, MRPS18C, MRPS2, MRPS21, MRPS22, MRPS23, MRPS24, MRPS25, MRPS27, MRPS28, MRPS31, MRPS31P5, MRPS33, MRPS34, MRPS35, MRPS5,
MRPS6, MRRF, MRS2, MRTFA, MS4A3, MSANTD2, MSANTD2-AS1, MSANTD3, MSANTD4, MSH3, MSH5, MSH5-SAPCD1, MSH6, MSI2, MSL1, MSL3, MSL3P1, MSMO1, MSRB1, MSRB2, MST1, MST1R, MSTO1, MSX1, MSX2,
MT1X, MTA2, MTBP, MTCH2, MTCP1, MTDH, MTERF1, MTERF2, MTERF3, MTERF4, MTF2, MTFMT, MTFR1, MTFR1L, MTG1, MTG2, MTHFD1, MTHFD2, MTHFD2L, MTHFR, MTHFS, MTHFSD, MTIF2, MTIF3, MTLN,
MTMR10, MTMR12, MTMR14, MTMR4, MTMR9, MTNAP1, MTOR, MTPN, MTR, MTRES1, MTRF1L, MTRFR, MTRR, MTSS2, MTX2, MUC12, MUL1, MUS81, MVB12A, MVD, MVK, MXD1, MXD4, MXI1, MYB,
MYBBP1A, MYBL2, MYC, MYCBP, MYCBP2, MYCL, MYCL-AS1, MYD88, MYDGF, MYG1, MYH9, MYH9-DT, MYL12A, MYL4, MYL5, MYL6, MYL6B, MYL6B-AS1, MYLIP, MYO18B, MYO19, MYO1D, MYO1E, MYO1H, MYO5B,
MYO5C, MYO9A, MYPOP, MYSM1, MZF1, N4BP1, NAA16, NAA20, NAA30, NAA35, NAA38, NAA40, NAA50, NAA50P2, NAA60, NAALADL2, NAB1, NAB2, NABP1, NABP2, NACA, NADK, NADK2, NADSYN1, NAE1,
NAF1, NAGK, NAMPT, NAMPT-AS1, NANP, NANS, NAP1L1, NAPA, NAPB, NAPEPLD, NAPRT, NARF, NARF-AS2, NARS1, NARS2, NASP, NAT1, NAT10, NAT14, NAT9, NAV2, NBAS, NBEAL1, NBEAL2, NBN,
NBPF1, NBPF11, NBPF12, NBPF14, NBPF25P, NCAM2, NCAPD2, NCAPD3, NCAPG, NCAPG2, NCAPH, NCAPH2, NCBP2, NCBP2AS2, NCBP3, NCK1, NCK1-DT, NCKAP1, NCKAP5L, NCKIPSD, NCOA3, NCOA4, NCOA5, NCOA6, NCOA7,
NCOR1, NCOR2, NDE1, NDEL1, NDFIP1, NDFIP2, NDFIP2-AS1, NDOR1, NDST2, NDUFA11, NDUFA12, NDUFA13, NDUFA2, NDUFA3, NDUFA7, NDUFA8, NDUFA9, NDUFAB1, NDUFAF1, NDUFAF3, NDUFAF6, NDUFAF7, NDUFAF8, NDUFB11, NDUFB2,
NDUFB2-AS1, NDUFB3, NDUFB4, NDUFB5, NDUFB6, NDUFB7, NDUFB8, NDUFB9, NDUFC1, NDUFC2, NDUFC2-KCTD14, NDUFS2, NDUFS3, NDUFS5, NDUFS6, NDUFS8, NDUFV1, NDUFV1-DT, NDUFV3, NEAT1, NECAB3, NECAP2, NEDD1, NEDD4, NEDD4L,
NEDD9, NEIL1, NEK3, NEK4, NEK7, NEK8, NEK9, NELFA, NELFB, NELFCD, NEMP1, NENF, NEPRO-AS1, NET1, NEU1, NEU3, NEURL2, NFAT5, NFATC3, NFE2, NFE2L1, NFE2L1-DT, NFE2L2, NFE2L3, NFIB,
NFIC, NFIL3, NFIX, NFKBIA, NFKBIB, NFKBID, NFKBIE, NFKBIL1, NFKBIZ, NFRKB, NFS1, NFU1, NFXL1, NFYB, NFYC, NGLY1, NGRN, NHEJ1, NHERF1, NHLRC3, NIBAN1, NICN1, NICOL1, NINJ1, NIP7,
NIPA1, NIPA2, NIPAL1, NIPBL, NIPSNAP1, NIPSNAP2, NIPSNAP3B, NISCH, NIT1, NKAIN1, NKAIN4, NKAP, NKAPD1, NKAPP1, NKILA, NKIRAS1, NKIRAS2, NKRF, NLGN2, NLK, NLN, NLRP1, NLRP6, NMD3, NME1,
NME1-NME2, NME2, NME3, NME6, NMNAT1, NMRAL1, NMRK1, NMT2, NMU, NNMT, NOA1, NOAZFP, NOB1, NOC2L, NOC2LP1, NOC3L, NOC4L, NOCT, NOL10, NOL11, NOL12, NOL3, NOL7, NOL8, NOL9,
NOLC1, NOM1, NONO, NOP10, NOP16, NOP2, NOP53, NOP56, NOP58, NOP9, NOPCHAP1, NORAD, NOSIP, NOSTRIN, NOXO1, NPAT, NPC1, NPC2, NPHP1, NPHP3, NPHP3-ACAD11, NPHP3-AS1, NPIPB2, NPL, NPLOC4,
NPM1, NPM3, NPRL3, NPTN, NPW, NPY1R, NQO1, NQO1-DT, NQO2, NQO2-AS1, NR1D2, NR1H2, NR1H3, NR2C2AP, NR2F2, NR2F2-AS1, NR3C1, NR3C2, NR4A2, NRARP, NRAS, NRAV, NRBF2, NRBP1, NRDC,
NRDE2, NRF1, NRIP1, NRIP3, NRIP3-DT, NRSN2-AS1, NSD1, NSD2, NSD3, NSFL1C, NSL1, NSMCE1, NSMCE1-DT, NSMCE3, NSUN2, NSUN3, NSUN4, NSUN5, NSUN6, NT5C, NT5C3A, NT5DC1, NTHL1, NTMT1, NTPCR,
NUB1, NUCB2, NUCLEOLIN, NUDC, NUDCD1, NUDCD2, NUDT1, NUDT12, NUDT16, NUDT16-DT, NUDT16L1, NUDT17, NUDT18, NUDT19, NUDT19P5, NUDT22, NUDT4, NUDT6, NUDT8, NUF2, NUFIP1, NUFIP2, NUMA1, NUP107, NUP133,
NUP153, NUP155, NUP160, NUP188, NUP37, NUP42, NUP43, NUP50, NUP50-DT, NUP54, NUP58, NUP62, NUP85, NUP88, NUP98, NUS1, NUSAP1, NUTF2, NUTM1, NUTM2B-AS1, NVL, NXF1, NXNL2, NXT1, NXT2,
OARD1, OAT, OAZ1, OAZ2, OAZ3, OBI1, OCRL, ODAD1, ODAD4, ODC1, ODF2, OFD1, OGA, OGDH, OGFOD2, OGFOD3, OGFR, OGG1, OGT, OIP5, OIP5-AS1, OLA1, OLMALINC, OMA1, OPA1,
OPA3, OPLAH, OPN3, OR2Q1P, OR51B5, ORAI1, ORAI2, ORAI3, ORC1, ORC2, ORC3, ORC5, ORMDL1, ORMDL2, OS9, OSBP2, OSBPL3, OSBPL7, OSBPL8, OSCAR, OSCP1, OSER1, OSER1-DT, OSGIN2, OSR2,
OST4, OSTC, OSTF1, OTUB1, OTUD3, OTUD4, OTUD5, OTUD6B, OTUD6B-AS1, OTUD7B, OTULIN, OTULIN-DT, OTX1, OVCA2, OVOL1, OXA1L, OXA1L-DT, OXCT1, OXLD1, OXNAD1, OXR1, OXSR1, P2RX4, P2RY11, P3H1,
P3H3, P4HA1, P4HA2, P4HB, PA2G4, PAAF1, PABIR2, PABPC1, PABPC4, PABPN1, PACRG, PACRGL, PACS2, PACSIN2, PAF1, PAFAH1B1, PAGE5, PAIP1, PAIP2, PAK2, PAK4, PALB2, PALS2, PAN2, PAN3,
PANK1, PANK2, PANK3, PANK4, PAPOLA, PAPOLG, PAPSS1, PAQR3, PAQR4, PARAIL, PARD6A, PARD6B, PARG, PARGP1, PARK7, PARN, PARP1, PARP10, PARP16, PARP2, PARPBP, PARS2, PASK, PATJ, PATL2,
PAWR, PAWRP1, PAX5, PAX8, PAX8-AS1, PAX9, PAXBP1, PAXBP1-AS1, PAXIP1, PAXIP1-DT, PBLD, PBX1, PBX1-AS1, PBX2, PCAT7, PCBD2, PCBP2, PCBP4, PCCB, PCDH12, PCDH19, PCDH9, PCED1B, PCF11, PCGF2,
PCGF3, PCGF3-AS1, PCGF5, PCID2, PCIF1, PCK1, PCK2, PCLAF, PCLO, PCM1, PCMT1, PCMTD1, PCMTD2, PCNA, PCNP, PCNT, PCSK4, PCSK6, PCSK6-AS1, PCSK7, PCTP, PCYOX1L, PCYT1A, PDAP1, PDCD11,
PDCD2, PDCD2L, PDCD4, PDCD5, PDCD6, PDCD6IPP2, PDCD7, PDCL3, PDE4A, PDF, PDGFB, PDGFRB, PDHA1, PDHB, PDHX, PDIA3, PDIA4, PDIA6, PDK1, PDLIM1, PDLIM5, PDLIM7, PDPR2P, PDS5A, PDSS1,
PDSS2, PDXDC1, PDXDC2P, PDXDC2P-NPIPB14P, PDXP, PDXP-DT, PEA15, PEAK1, PEDS1, PEDS1-UBE2V1, PELI1, PELP1, PELP1-DT, PER1, PER2, PERP, PET117, PEX10, PEX11B, PEX11G, PEX12, PEX14, PEX16, PEX26, PEX3,
PEX39, PEX6, PEX7, PFAS, PFDN1, PFDN2, PFDN5, PFKFB2, PFKFB3, PFKFB3-AS1, PFKL, PFKP, PGAM5, PGAP2, PGBD4, PGC, PGD, PGGT1B, PGK1, PGM2, PGM3, PGP, PGRMC1, PGRMC2, PGS1,
PHACTR2, PHACTR4, PHAF1, PHAX, PHC2, PHC3, PHF1, PHF14, PHF19, PHF21A, PHF23, PHF7, PHKA2, PHKB, PHKG2, PHLDA1, PHLDA2, PHLDA3, PHLDB1, PHLPP2, PHOSPHO2, PHPT1, PHRF1, PHTF1, PHYH,
PI16, PI4K2A, PI4K2B, PI4KA, PIAS1, PICALM, PIDD1, PIERCE1, PIERCE2, PIEZO1, PIF1, PIGA, PIGB, PIGBOS1, PIGF, PIGG, PIGH, PIGK, PIGL, PIGN, PIGS, PIGT, PIGV, PIGW, PIGX,
PIH1D1, PIH1D2, PIK3AP1, PIK3C2A, PIK3CB, PIK3CG, PIK3R1, PIK3R3, PIK3R4, PIKFYVE, PIM1, PIM2, PIM3, PIN1, PIN1-DT, PIP4K2B, PIP4K2C, PIP4P1, PIP5K1A, PISD, PITHD1, PITPNA-AS1, PITPNB, PITRM1, PITX1

Factor: PML (PML nuclear body scaffold)
